Sirenomelia
Homo sapiens, Enrichr library Rare Diseases GeneRIF Gene Lists

Set type: genes associated with a disease
Resource: https://www.ncbi.nlm.nih.gov/gene/about-generif

Genes (21):
- ACTB (actin beta)
- BHLHA9 (basic helix-loop-helix family member a9)
- CUL3 (cullin 3)
- ESCO2 (establishment of sister chromatid cohesion N-acetyltransferase 2)
- GLI3 (GLI family zinc finger 3)
- GZMB (granzyme B)
- IFNB1 (interferon beta 1)
- IFNG (interferon gamma)
- KLF4 (KLF transcription factor 4)
- NFKB1 (nuclear factor kappa B subunit 1)
- NR2E1 (nuclear receptor subfamily 2 group E member 1)
- PITX1 (paired like homeodomain 1)
- RAD21 (RAD21 cohesin complex component)
- ROR2 (ROR family WNT receptor 2)
- SALL4 (spalt like transcription factor 4)
- SERPINB9 (serpin family B member 9)
- SHH (sonic hedgehog signaling molecule)
- SNX3 (sorting nexin 3)
- TNFRSF1B (TNF receptor superfamily member 1B)
- TP63 (tumor protein p63)
- WNT7A (Wnt family member 7A)
